Organism: Homo sapiens
Source: Harmonizome dataset GO Biological Process Annotations 2025
Set type: biological process
Association: gene-biological process associations from curated gene annotations
Measurement: association by literature curation

Genes (34):
ADM, AGGF1, APELA, APLNR, CAV1, CCM2, CUL7, EGFL7, EGFL8, ENG, GLMN, HAS2, HEY2, ITGB8, KDR, NKX2-5, NOTCH1, NRP1, PDGFRB, RAMP2, RASIP1, RTN4, SHH, SOX17, SOX18,
SPRED1, SYNGAP1, TGFB1, TGFBR2, TGFBR3, TNNI3, VEGFA, WNT7B, WT1

Gene list: vasculogenesis
The differentiation of endothelial cells from progenitor cells during blood vessel development, and the de novo formation of blood vessels and tubes. (Gene Ontology, GO_0001570)
Link: http://amigo.geneontology.org/amigo/term/GO:0001570
